Organism: Mus musculus
Source: Alliance of Genome Resources disease annotations
Evidence codes: IEA electronic annotation

Associated genes (1):
- Aldoa (aldolase A, fructose-bisphosphate): implicated via orthology, IEA based on ALDOA (Hsa)

Disease: glycogen storage disease XII
A glycogen storage disease that has material basis in homozygous mutation in the ALDOA gene which encodes fructose-1,6-bisphosphate aldolase A, on chromosome 16p11.
Identifier: DOID:0061287
Synonyms: ALDOA Deficiency; ALDOA-RELATED CONDITION; Aldolase A Deficiency; GSD12; GSD XII; Red Cell Aldolase Deficiency
Parent terms: is a autosomal recessive disease; is a glycogen storage disease
